PD229259
Homo sapiens, Probes & Drugs

Targets (4):
- GAA (alpha glucosidase): biochemical pActivity 5.0
- KMT2A (lysine methyltransferase 2A): biochemical pActivity 4.85
- MEN1 (menin 1): biochemical pActivity 4.85
- POLB (DNA polymerase beta): biochemical pActivity 5.05
